GO term: cardiac endothelial to mesenchymal transition
Species: Bos taurus
Database: Gene Ontology annotations
Description: A transition where a cardiac endothelial cell loses apical/basolateral polarity, severs intercellular adhesive junctions, degrades basement membrane components and becomes a migratory mesenchymal cell. Endocardial cells (specialized endothelial cells that line the heart) undergo EndMT, and give rise to mesenchymal cells necessary for proper heart development. EndMT, specifically generates valve progenitor cells that give rise to the mitral and tricuspid valves. EndMT also contributes to endocardial cushion formation, as well as to generation of cardiac fibroblasts and smooth muscle cells, but not cardiac myocytes.
Identifier: GO:0140074
Synonyms: EndMT; EndoMT
Parent terms: is a mesenchymal cell differentiation
Aspect: biological process
Evidence codes: IEA electronic annotation

Genes annotated directly (1):
- SEMA3C (semaphorin 3C): involved in, IEA
